Organism: Homo sapiens
Source: Probes & Drugs

Targets (4):
- PDK4 (pyruvate dehydrogenase kinase 4): biochemical pActivity 4.1
- LEF: biochemical pActivity 5.3
- PDK1 (pyruvate dehydrogenase kinase 1): inhibitor
- LMNA (lamin A/C): biochemical pActivity 7.15

Compound: DICHLOROACETIC ACID
